Gene list: PMC5771075-12896 2018 414 MOESM1 ESM.xlsx-MSC all-Gene MSC
Species: Homo sapiens
Database: Enrichr library Rummagene transcription factors
Study: PMC5771075
Set type: gene sets mined from supplementary tables of open-access papers
Resource: https://rummagene.com/

Genes (838):
A2M, ABI1, ACADM, ACIN1, ACO2, ACTB, ACTG2, ACTN1, ACTN3, ACTN4, ACTR1A, ACTR1B, ACTR2, ACTR3, ADAMTSL4, ADD1, AEBP1, AFP, AHNAK, AHNAK2, AHSG, AIMP1, AK2, AKR1A1, AKR1B1,
ALB, ALDOA, ALDOC, ALYREF, ANXA1, ANXA11, ANXA2, ANXA2P2, ANXA4, ANXA5, ANXA6, ANXA7, ANXA8, ANXA8L1, APBB2, APEX1, ARCN1, ARFGAP2, ARFGAP3, ARG2, ARHGDIA, ARHGEF2, ARHGEF7, ARPC1B, ASPN,
ASPSCR1, ATIC, ATP1A1, ATP2A2, ATP2B4, ATP5F1A, ATP5F1B, ATP5F1D, ATP5IF1, ATP6V1B2, ATXN2, ATXN2L, BAG3, BANF1, BCL2L2, BCLAF1, BGN, BMP1, BSG, C1QBP, C1QTNF3, C3, C4A, C4B, C4B_2,
C7, C9, CALD1, CALR, CALU, CANX, CAP1, CAPG, CARHSP1, CARMIL1, CAST, CAT, CAV1, CBX1, CBX3, CCAR1, CCDC6, CCDC80, CCN2, CCN5, CCT2, CCT3, CCT4, CCT5, CCT7,
CD2AP, CD44, CD46, CDC5L, CDH11, CDH13, CEP170, CFB, CFL1, CFL2, CHCHD2, CHCHD2P9, CHCHD3, CHMP4B, CHMP4BP1, CHRDL1, CILP, CISD2, CKAP4, CLINT1, CLTA, CLTB, CLTC, CLU, CNBP,
CNN1, CNN3, CNOT12, CNPY2, COL11A1, COL12A1, COL14A1, COL15A1, COL18A1, COL1A1, COL1A2, COL2A1, COL3A1, COL4A1, COL4A2, COL5A1, COL5A2, COL6A1, COL6A2, COL6A3, COL7A1, COL8A1, COMP, COPA, COPB2,
COPE, COPG1, CORO1B, CORO1C, COTL1, COX4I1, COX5B, CRABP1, CRK, CRLF1, CRYAB, CSDE1, CSPG4, CSRP1, CSRP2, CSTB, CTHRC1, CTNNA1, CTNND1, CTSB, CTSL, CTSV, CTTN, CYCS, DAZAP1,
DBI, DBN1, DBNL, DCN, DDOST, DDX1, DDX17, DDX23, DDX39B, DDX3X, DDX42, DDX5, DES, DHX15, DKC1, DKK1, DLAT, DLD, DLST, DNAJA1, DNAJB1, DNM2, DPT, DPYSL2, DPYSL3,
DSTN, DYNC1I2, DYNC1LI2, DYNC2H1, ECM1, EDF1, EEF1A1, EEF1A1P5, EEF1B2, EEF1D, EEF1G, EEF2, EFEMP2, EIF2A, EIF2S2, EIF3A, EIF3D, EIF3H, EIF3I, EIF4A1, EIF4A2, EIF4B, EIF4G1, EIF4H, EIF5A,
EIF5AL1, EMD, EMILIN1, ENDOD1, ENO1, ENO2, ENPP1, ENSA, EPB41L2, EPRS1, ERC1, ERLEC1, ERP29, ERP44, ESM1, ETFB, EWSR1, EZR, F2, FAM120A, FAM162A, FAP, FARSA, FAU, FBL,
FBLIM1, FBLN1, FBLN2, FBLN5, FBN1, FERMT2, FGB, FGG, FHL1, FHL2, FHL3, FKBP10, FKBP11, FKBP2, FKBP3, FLNA, FLNB, FLNC, FLOT1, FLOT2, FMOD, FN1, FNDC3B, FOLR2, FOLR3,
FSCN1, FUBP1, FXR1, G3BP1, G3BP2, GALNT2, GANAB, GAPDH, GAR1, GBE1, GC, GDF6, GDI2, GFPT1, GJA1, GLG1, GLOD4, GLUD1, GLUD2, GNAI2, GNB1, GOLGB1, GOLIM4, GORASP2, GOT2,
GRN, GSN, GSPT1, H1-2, H2AC21, H2AZ2, H3C13, H3C14, H3C15, HADHA, HBA1, HBA2, HBB, HBD, HCFC1, HDGF, HDLBP, HGS, HINT2, HIP1, HK1, HMGB1, HMGB2, HNRNPA1, HNRNPA1L2,
HNRNPA1L3, HNRNPA2B1, HNRNPA3, HNRNPAB, HNRNPC, HNRNPCL1, HNRNPCL2, HNRNPCL4, HNRNPD, HNRNPDL, HNRNPH1, HNRNPH3, HNRNPK, HNRNPL, HNRNPM, HNRNPR, HNRNPU, HNRNPUL1, HNRNPUL2, HP1BP3, HSP90AA1, HSP90AA4P, HSP90AB1, HSP90AB3P, HSP90B1,
HSP90B2P, HSPA1B, HSPA4, HSPA5, HSPA8, HSPB1, HSPB6, HSPD1, HSPE1, HSPG2, HTRA1, HTRA3, HYOU1, IGLL1, IGLL5, IK, IL11, ILF3, IMMT, INS, IQGAP1, IRF2BPL, ISG15, ITGA1, ITGA3,
ITGA5, ITGAV, ITGB1, ITGB3, ITGB5, ITIH2, ITIH3, JCAD, KARS1, KHDRBS1, KHSRP, KIF5B, KRT1, KRT10, KRT5, KTN1, LAD1, LAMB1, LAMC1, LAP3, LARP1, LASP1, LDHA, LDHB, LGALS1,
LGALS3, LIMA1, LMAN1, LMCD1, LMNA, LMNB1, LMNB2, LMOD1, LNPK, LOX, LOXL1, LOXL3, LPP, LRP1, LRRC59, LSM14A, LSM3, LTBP1, LTBP2, LUC7L2, LUM, MAGED2, MAN2B1, MAP1A, MAP1B,
MAP4, MAP7D1, MAPRE1, MATR3, MBNL1, MCRIP1, MDH1, MDH2, MECP2, MESD, MFAP2, MFGE8, MIF, MKRN2, MPRIP, MRC2, MSN, MT-ATP8, MT-CO2, MT1X, MT2A, MTAP, MTDH, MTHFD1, MVP,
MYDGF, MYH10, MYH11, MYH9, MYL12A, MYL12B, MYL6, MYO1C, MYO1D, MYOF, NANS, NARS1, NDUFB4, NDUFS4, NDUFS5, NDUFS6, NDUFV2, NEXN, NFATC1, NFATC4, NID2, NME1-NME2, NME2, NME2P1, NOLC1,
NONO, NOP2, NOP56, NOP58, NPC2, NPM1, NPTN, NSFL1C, NT5E, NUCB1, NUCB2, NUCKS1, NUCLEOLIN, NUDT9, NUFIP2, NUMA1, NUP153, OAT, OXSR1, P4HA1, P4HA2, P4HB, PA2G4, PABPC1, PABPC3,
PABPC4, PAICS, PAK2, PALLD, PALM2AKAP2, PAPSS1, PAPSS2, PARK7, PAWR, PC, PCBP1, PCK2, PCMT1, PCNP, PCOLCE, PDAP1, PDHA1, PDHX, PDIA3, PDIA4, PDIA6, PDLIM1, PDLIM2, PDLIM3, PDLIM4,
PDLIM5, PDLIM7, PDXK, PEBP1, PEF1, PFN1, PGK1, PGRMC1, PHB1, PHB2, PHLDB1, PICALM, PIP5K1A, PKM, PLAUR, PLEC, PLEKHO2, PLG, PLOD1, PLOD2, PLS3, POLDIP3, PPIA, PPIB, PPIC,
PPP1R12A, PPP1R18, PPP2CA, PPP2CB, PRDX1, PRDX4, PRDX6, PRELP, PREP, PRKAA1, PRKCSH, PRPF40A, PRPF6, PRRC2C, PSIP1, PSMA3, PSMA6, PSMA8, PSMB6, PSMC1, PSMC2, PSMC3, PSMD2, PSPC1, PTBP1,
PTGES, PTGES3, PTK7, PTN, RAB11B, RAB11FIP5, RAB1A, RAB1B, RAB1C, RAD23B, RAN, RANBP2, RAP1A, RAP1B, RAP1BL, RBBP4, RBBP7, RBM3, RBM39, RBMS1, RBMX, RCC1, RCN3, RDX, RELA,
RHOC, RPL10A, RPL11, RPL12, RPL13, RPL13A, RPL14, RPL15, RPL17, RPL18, RPL18A, RPL19, RPL21, RPL22, RPL23A, RPL24, RPL26, RPL26L1, RPL27, RPL27A, RPL28, RPL29, RPL3, RPL31, RPL34,
RPL35A, RPL36A, RPL36AL, RPL37A, RPL37AP8, RPL38, RPL4, RPL5, RPL6, RPL7, RPL7A, RPL8, RPL9, RPN1, RPN2, RPS10, RPS11, RPS13, RPS14, RPS15A, RPS16, RPS17, RPS19, RPS2, RPS20,
RPS23, RPS24, RPS26, RPS26P11, RPS27A, RPS28, RPS3, RPS3A, RPS4X, RPS5, RPS6, RPS7, RPS8, RPS9, RRBP1, RRS1, RSL1D1, RTCB, RUNX1, RUVBL2, SAFB, SARNP, SART3, SCAMP1, SCAMP3,
SDF2, SDHA, SEC23A, SEC24A, SEC24C, SEC24D, SEC31A, SELENBP1, SEPTIN11, SEPTIN7, SEPTIN9, SERBP1, SERPINC1, SERPINE1, SERPINE2, SERPINH1, SET, SETSIP, SF1, SF3A1, SF3B1, SF3B2, SFPQ, SFXN3, SH3BGRL,
SH3BGRL3, SH3KBP1, SH3PXD2B, SHMT2, SLC2A1, SLC2A14, SLC2A3, SLC39A7, SMTN, SND1, SNRNP70, SNRPB, SNRPB2, SNRPD1, SNRPD2, SNRPD3, SNRPG, SNRPGP15, SNRPN, SNURF, SNW1, SNX5, SOD1, SOD2, SORBS2,
SORBS3, SPATS2L, SRPRA, SRRM2, SRRT, SRSF1, SRSF10, SRSF3, SRSF4, SRSF6, SRSF7, SSR4, STIP1, STMN1, STT3B, SUB1, SUCLG1, SYNCRIP, SYNM, SYNPO, SYNPO2, TAF15, TAGLN, TAGLN2, TARS1,
TBCA, TBCB, TCERG1, TF, TFG, TGFB1I1, TGFB3, TGFBI, TGM2, THBS1, THBS2, THRAP3, THSD4, THY1, THYN1, TIMM10, TIMP1, TINAGL1, TJP1, TKT, TLN1, TMED10, TMED9, TMEM43, TMPO,
TMSB10, TMSB4X, TNC, TNS1, TPI1, TPM1, TPM2, TPM3, TPM4, TPR, TPT1, TPT1P8, TRA2B, TUBA1A, TUBB, TUBB2B, TUBB4A, TUBB6, TUFM, TWF1, TXN, TXNDC17, TXNDC5, U2AF1, U2AF2,
UBA1, UBAP2L, UBE2M, UCHL1, UGDH, UGGT1, UPP1, UQCRC1, UQCRH, UQCRHL, VAPB, VASP, VCAN, VCL, VCP, VDAC1, VDAC2, VIM, VPS13D, VTN, VWF, WASF2, WASHC2A, WASHC2C, WASL,
WDR1, WDR77, WNT5B, XPNPEP1, YAP1, YBX1, YBX3, YWHAB, YWHAQ, YWHAZ, ZC3H15, ZRANB2, ZYX
